# purine nucleoside metabolic process (GO:0042278)

Organism: Mus musculus
Source: miEAA, GO Annotations indirect mature

microRNAs (1):
- mmu-miR-149-5p
